# Acanthosis nigricans

Organism: Homo sapiens
Source: Enrichr library Jensen DISEASES
Set type: genes associated with a disease
Resource: http://diseases.jensenlab.org/

Genes (13):
TLX1NB BSCL2 AGPAT2 INSR ALMS1 PDLIM1 SHBG INS LMNA FGFR3 LEP CAVIN1 FGFR2
